# PUSL1

Organism: Homo sapiens
Source: Harmonizome dataset Pathway Commons Protein-Protein Interactions
Set type: interacting protein
Association: protein-protein associations from low-throughput or high-throughput protein-protein interaction data
Measurement: association by data aggregation

pseudouridylate synthase-like 1.  (NCBI Entrez Gene Database, 126789)

Genes (223):
ALDH2, THNSL1, MCU, POLRMT, MRPS23, HSD17B10, TIMM21, CPT2, NDUFS3, ACAD9, NME4, STOML2, MRPL1, MRM1, MRPL24, MRPS10, NGRN, MRPL47, DAP3, MRPS6, MRPL44, PHB2, TEFM, SLC25A3, C1QBP,
MRPL12, ETFA, MTG1, MRPS17, MRPL18, OAT, FLAD1, MRPL50, SLC25A1, TOP1, POLDIP2, METTL17, MRPL11, MRPS24, MRPL20, PUS1, AARS2, COX4I1, MRPL41, LETM1, SHMT2, SFXN1, MRPL28, UQCRFS1, AASS,
MRM3, TRMT10C, SLC25A13, MRPL54, DBT, IGF2BP2, SSBP1, MRPS7, MRPS35, MRPS9, ALDH18A1, ATP5PD, MRPL32, PTCD1, MRPS16, MRPS27, GADD45GIP1, MRPS18B, FASTKD2, MRPL3, PTCD3, MRPS18A, MRPL16, SUPV3L1, SLC25A18,
VARS2, MRPS11, MRPL17, GLUD1, LONP1, ATP5MG, ECI1, ALDH1L2, GRPEL1, NRF1, VDAC1, UQCRC2, NDUFS8, PCCB, UQCRC1, RARS2, SARS2, CHCHD1, PGAM5, MRPL37, HNRNPDL, TUFM, MRPL51, MALSU1, NDUFS1,
MRPS15, MRPL43, PMPCA, MRPL40, AIFM1, PNPT1, AP2M1, SLC25A12, ERLIN2, MRPS31, MRPS34, MTIF2, HDHD5, MRPL46, NDUFAF3, CLPX, TFAM, PMPCB, MRPL14, TARS2, ISCA1, SLC25A10, OXA1L, RCC1L, LRPPRC,
PRDX5, DDX28, TMLHE, TFB1M, MRPL49, ABCB7, MRPL27, NOA1, SLC25A11, HK1, APP, TWNK, AFG3L2, SLIRP, ACOT9, ME2, MRPS26, SLC25A5, PDK3, SLC25A6, DHX30, YME1L1, MRPS14, NDUFA9, HADHA,
GRSF1, MRPL13, ATP5F1C, PHB1, ECH1, DLD, TRUB2, MRPL22, NSUN4, ATP5F1B, UBC, MRPL58, ALDH1B1, MRPS25, ATP5PB, MRPS5, MRPS30, MRPS21, HARS2, MRPL15, MTPAP, MTRES1, VDAC3, SUCLA2, MRPS28,
ACADVL, MRPL48, RBFA, MRPS2, SDHA, AGK, MRPS22, DNAJA3, ERAL1, NDUFV1, MRPL2, IMMT, NIPSNAP1, PARS2, NDUFA13, MRPL19, ATP5F1A, MRPL21, HSPD1, MRPL55, PRORP, NDUFS2, PRDX4, COQ8A, FASTKD1,
KARS1, RPUSD3, MMUT, ATAD3A, FARS2, MRPL4, HSPA9, GLDC, PYCR2, MRPL39, YARS2, SLC25A4, RPUSD4, MOV10, ATAD3B, MRPL10, MMAB, HSPA1B, MRPL9, MRRF, MCCC2, MCAT, GTPBP10

Link: http://www.ncbi.nlm.nih.gov/gene/126789
